Organism: Rattus norvegicus
Source: Rat Genome Database disease ontology annotations
Evidence codes: ISO sequence orthology

Genes annotated directly (8):
- Aurka (aurora kinase A): ISO from CTD PMID:24976383
- Ckap5 (cytoskeleton associated protein 5): ISO from CTD PMID:24976383
- Kif11 (kinesin family member 11): ISO from CTD PMID:17974955
- Lxn (latexin): ISO from CTD PMID:25341047
- Ppp2r2a (protein phosphatase 2, regulatory subunit B, alpha): ISO from CTD PMID:25772433
- Ppp2r5c (protein phosphatase 2, regulatory subunit B', gamma): ISO from CTD PMID:25772433
- Ppp2r5e (protein phosphatase 2 regulatory subunit B', epsilon): ISO from CTD PMID:25772433
- Rps3 (ribosomal protein S3): ISO from CTD PMID:25341047

Disease: Chromosomal Instability
An increased tendency to acquire CHROMOSOME ABERRATIONS when various processes involved in chromosome replication, repair, or segregation are dysfunctional.
Identifier: DOID:9003882
Synonyms: Chromosomal Stability; Chromosome Instability; Chromosome Stability
Parent terms: is a Genomic Instability; is a Chromosome Aberrations
